lin-15B (Protein lin-15B)
Caenorhabditis elegans, TransmiR v3, ChIP-seq

Level 1: binding at a predicted promoter (113):
cel-mir-50 cel-mir-52 cel-mir-4927 cel-mir-790 cel-mir-1829c cel-mir-58a cel-mir-2211 cel-mir-4808 cel-mir-2953 cel-mir-124 cel-mir-1832a cel-mir-39 cel-mir-8195 cel-mir-1832b cel-mir-356b cel-mir-5549 cel-mir-259 cel-mir-245 cel-mir-4816 cel-mir-41 cel-mir-4936 cel-mir-80 cel-mir-4920 cel-mir-4929 cel-mir-4921
cel-mir-4932 cel-mir-77 cel-mir-4922-2 cel-mir-246 cel-mir-87 cel-mir-5545 cel-mir-53 cel-mir-4807 cel-mir-58c cel-mir-2216 cel-mir-58b cel-mir-1830 cel-mir-2 cel-mir-82 cel-mir-356a cel-mir-72 cel-mir-5546 cel-mir-1829b cel-mir-8190 cel-mir-272 cel-mir-231 cel-mir-4930 cel-mir-4923b cel-mir-8196a cel-mir-2220
cel-mir-4812 cel-mir-5548 cel-mir-40 cel-lin-4 cel-mir-5595 cel-mir-1824 cel-mir-4810a cel-mir-86 cel-mir-4809 cel-mir-273 cel-mir-1018 cel-mir-12134 cel-mir-1828 cel-mir-8205 cel-mir-84 cel-mir-8211 cel-mir-1021 cel-mir-254 cel-mir-243 cel-mir-8192 cel-mir-2218b cel-mir-37 cel-mir-1829a cel-mir-5552 cel-mir-2208a
cel-mir-34 cel-mir-230 cel-mir-4938 cel-mir-4933 cel-mir-271 cel-mir-8197 cel-mir-47 cel-mir-4925 cel-mir-60 cel-mir-8206 cel-mir-4810b cel-mir-2218a cel-mir-8209 cel-mir-78 cel-mir-38 cel-mir-36 cel-mir-1833 cel-mir-4924 cel-mir-8212 cel-mir-239a cel-mir-261 cel-mir-270 cel-mir-45 cel-mir-354 cel-mir-4806
cel-mir-8208 cel-mir-4923a cel-mir-1 cel-mir-249 cel-mir-8186-1 cel-mir-5592-2 cel-mir-35 cel-mir-4813 cel-mir-1817 cel-mir-5550 cel-mir-71 cel-mir-799 cel-mir-5593-2

Level 2: binding at a promoter supported by high-throughput data (20):
cel-mir-800, cel-mir-65, cel-mir-228, cel-mir-4934, cel-mir-51, cel-mir-229, cel-mir-2213, cel-mir-392, cel-mir-250, cel-mir-54, cel-mir-2207, cel-mir-66, cel-mir-8186-2, cel-mir-59, cel-let-7, cel-mir-55, cel-mir-2215, cel-mir-56, cel-mir-64, cel-mir-61
